sars
Homo sapiens, Harmonizome dataset GAD Gene-Disease Associations

A coronavirus infectious disease and is_a respiratory system infectious disease that results_in infection located_in respiratory tract, has_agent SARS coronavirus (SARS-CoV), which is transmitted_by droplet spread of respiratory secretions, transmitted_by ingestion of contaminated food, or transmitted_by fomites. The infection has_symptom fever, has_symptom headache, has_symptom body aches, has_symptom dry cough, and has_symptom hypoxia.. Severe acute respiratory syndrome is a respiratory tract infection described as a severe respiratory illness that is transmitted especially by contact with infectious material (as respiratory droplets or body fluids), is caused by a single-stranded RNA virus of the genus Coronavirus (SARS-CoV), is characterized by fever, headache, body aches, a dry cough, and hypoxia and usually by pneumonia.|A respiratory system infectious disease and is_a coronavirus infectious disease that results_in infection located_in respiratory tract, has_agent SARS coronavirus (SARS-CoV), which is transmitted_by droplet spread of respiratory secretions, transmitted_by ingestion of contaminated food, or transmitted_by fomites. The infection has_symptom fever, has_symptom headache, has_symptom body aches, has_symptom dry cough, and has_symptom hypoxia.|A viral disorder characterized by high FEVER, dry COUGH, shortness of breath (DYSPNEA) or breathing difficulties, and atypical PNEUMONIA. A virus in the genus CORONAVIRUS is the suspected agent.|A respiratory system infectious disease that is a severe respiratory illness characterized by fever, headache, body aches, a dry cough, and hypoxia and pneumonia caused by a single-stranded RNA virus of the genus SARS coronavirus (SARS-CoV). (Experimental Factor Ontology, EFO_0000694)

Set type: disease
Association: gene-disease associations curated from genetic association studies
Measurement: genetic association by data aggregation from genome-wide association and other genetic association studies

Genes (1):
- ANPEP (alanyl aminopeptidase, membrane)
